# Mucocutaneous candidiasis

Organism: Homo sapiens
Source: DisGeNET, all sources
Class: Disease or Syndrome

Score below 0.1, mostly text-mined (15):
- IL17A (interleukin 17A)
- AIRE (autoimmune regulator)
- STAT3 (signal transducer and activator of transcription 3)
- IL23A (interleukin 23 subunit alpha)
- NUDT11 (nudix hydrolase 11)
- CARD9 (caspase recruitment domain family member 9)
- CSF2 (colony stimulating factor 2)
- HPT (hypoparathyroidism)
- IL10 (interleukin 10)
- STAT1 (signal transducer and activator of transcription 1)
- STAT2 (signal transducer and activator of transcription 2)
- IL22 (interleukin 22)
- CLEC7A (C-type lectin domain containing 7A)
- DOCK8 (dedicator of cytokinesis 8)
- IL17F (interleukin 17F)

UMLS: C0006848
